Organism: Homo sapiens
Source: Rat Genome Database disease ontology annotations
Evidence codes: IAGP association of genotype and phenotype

Genes annotated directly (1):
- FOXL2 (forkhead box L2): IAGP from ClinVar; IAGP from ClinVar PMID:16283882; IAGP from ClinVar PMID:25741868

Disease: Blepharophimosis Syndrome Type 2
Identifier: DOID:9007148
Synonyms: blepharophimosis, ptosis, and epicanthus inversus type 2; blepharophimosis, ptosis, and epicanthus inversus type II; blepharophimosis, ptosis, and epicanthus inversus without premature ovarian failure; BPES, type II; BPES without ovarian failure
Parent terms: is a blepharophimosis, ptosis, and epicanthus inversus syndrome
